# C12orf57

Organism: Homo sapiens
Source: miEAA, miRTarBase mature

microRNAs (3):
hsa-miR-92a-3p, hsa-miR-1-3p, hsa-miR-615-3p
